# Asthma and hay fever

Organism: Homo sapiens
Source: Harmonizome dataset GWAS Catalog SNP-Phenotype Associations
Set type: phenotype
Association: gene-phenotype associations by manual GWAS curation
Measurement: genetic association by data aggregation from genome-wide association and other genetic association studies

Genes (10):
TLR1 IL33R GSDMA SMAD3 CLEC16A IKZF3 XKR6 TNS1 VAV3 TAFA2

Link: https://www.ebi.ac.uk/gwas/search?query=Asthma and hay fever
